Organism: Caenorhabditis elegans
Source: GTRD 18.06 (part 2 of 2)
Method: at least one ChIP-seq meta-cluster of the factor in the promoter, -1000 to +100 bp from the transcription start site

Bound genes, continued:
F22E12.9, apt-9, M02B1.3, R151.1, F54D8.7, scpl-3, smy-3, Y39A1A.21, alh-6, C02B10.3, atf-6, W08E12.7, C18B2.4, imp-3, rpl-34, W02D9.2, C17H12.35, pghm-1, C16B8.t2, pcaf-1, R12H7.7, T10B10.4, srm-3, F26F2.7, C43G2.30,
rec-1, ZC412.14, C02B4.t1, R03G8.4, F28E10.11, ubq-2, smk-1, Y67D8C.20, F56F3.13, his-5, ZC412.5, F27D9.11, ecps-1, K02B9.10, C39D10.13, cul-3, F31E8.12, T03E6.13, F53G12.12, rib-2, tag-340, DL2.2, cdk-5, R11.t1, pan-1,
D2007.6, unc-89, 21ur-5076, dnj-19, C34H3.19, gskl-1, F56A12.8, F58B4.9, spe-48, K11D2.4, smr-1, nrx-1, F48C1.3, osta-2, F49E10.10, W08G11.6, 21ur-9015, T06G6.15, Y53F4B.47, T16G1.9, Y71F9AL.21, nhr-48, cup-14, C07E3.9, F02H6.t1,
21ur-3824, vps-2, ZK678.t1, F21F12.2, ubxn-3, T14B4.17, T19E7.25, K01A12.t4, kin-29, F08G5.14, nrde-2, F26A10.14, phb-2, K12H4.5, ZK632.16, 21ur-10649, 2L52.1, C15H9.9, nstp-10, nhl-2, mir-354, C53C7.t2, sre-23, czw-1, sls-2.16,
C16B8.t3, C01F4.8, W04C9.2, slc-30A9, T20B12.3, Y71F9B.21, tftc-1, C56G2.21, pdzd-8, F14B4.4, F09D5.3, F56A8.3, rbg-3, icp-1, 21ur-11396, F52H2.t1, trpp-9, C05D9.11, rab-7, T28F4.1, 21ur-13651, rfl-1, K09F6.13, rpl-3, R09A8.6,
Y67D8C.14, ppm-2, eat-6, C05C9.13, cye-1, F08B6.6, mir-52, C15C8.5, mpz-3, mrpl-47, C14F5.9, famh-136, mca-3, W10G11.t2, cul-4, C48C5.4, C35E7.6, fdx-2, dnj-8, ndk-1, rpl-31, T26E3.16, T23G4.127, rpn-12, jkk-1,
T13F2.6, atg-13, T04C9.13, glit-1, F54H12.9, T19F4.2, F27D4.7, rbf-1, spr-2, 21ur-15082, F25B5.3, Y69A2AR.39, C02B10.4, ZC21.10, Y53F4B.11, suox-1, lit-1, arf-6, mek-1, nlf-1, ZK867.18, ldh-1, rps-9, T08B2.t1, C23H4.11,
C37H5.5, F35A5.8, plrg-1, kvs-3, T24D1.6, F22B7.15, top-2, T05A12.4, Y41C4A.11, bcat-1, cnk-1, C18E9.5, 21ur-863, ZK112.4, crt-1, snrp-3, F42G4.9, 21ur-9319, H08J11.t4, C04C11.9, C35D10.19, cpg-9, C14F5.10, F28D9.6, K09E9.8,
Y67D8C.15, nola-3, F09D5.6, rps-26, 21ur-15293, C38C3.4, Y105E8B.14, F56D12.10, K11E4.7, cdc-14, M04B2.11, F13G3.10, unc-62, hil-2, T01B7.10, mir-124, Y55F3BR.15, sly-1, C34E11.14, W08A12.2, coh-1, madf-9, lido-13, C01G6.13, thoc-5,
eif-2gamma, T27E4.22, ZC504.13, F31E8.20, tts-2, gcy-35, flcn-1, Y57A10A.38, Y41D4B.4, 21ur-12807, C38C6.t1, E03H4.8, F56A12.10, 21ur-4615, C27H6.12, idhg-1, ZC410.9, ego-2, Y37A1B.333, cox-6B, C46C2.12, mask-1, C48C5.9, Y43F8B.2, cri-3,
Y43F8C.7, F02C12.3, R05G6.5, K04H4.12, Y94H6A.5, Y39G10AR.26, cdk-9, kin-20, taf-10, hum-2, casy-1, R04A9.t1, Y44E3A.1, C06A1.9, cls-3, npp-3, eef-1A.1, T10H9.10, C09E7.4, T04C10.7, hpr-17, wee-1.3, dhs-25, 21ur-11921, tim-1,
R11.t3, C14A11.6, paf-2, anr-20, 21ur-14318, ska-3, gex-3, R05F9.15, algn-5, attf-3, cpd-2, 21ur-10002, Y48B6A.21, lpd-6, his-72, W02H5.2, T19C4.17, dnj-22, nol-10, R151.12, ech-2, linc-91, C14F5.11, ucr-1, tars-1,
T09A5.18, F46F2.12, K02A6.3, T02E1.9, T12B3.8, 21ur-8175, Y41E3.1, tag-280, Y57G11C.1135, lgg-1, ZK994.7, Y57G11C.3, fan-1, ced-7, eelo-1, K02B9.9, Y37B11A.3, C05B10.19, mig-13, C45G9.11, imb-3, R08D7.4, C41C4.11, R04F11.22, M04B2.12,
C07A9.9, C28A5.7, F13D11.12, W08F4.18, hpr-9, pqbp-1.1, F14F7.t1, kin-1, cls-2, 21ur-13346, R05H5.3, K07C10.6, eif-2Bbeta, rsa-2, F46H5.9, rsa-1, micu-1, mut-16, M60.6, T08G5.11, R04D3.t2, tmyb-1, F25D1.11, usp28, rga-4,
marb-1, chst-1, F28C10.3, nhr-85, ZK484.6, B0250.19, picd-1, dhs-8, immt-1, gly-9, F07A11.10, eif-3.G, max-1, clp-4, C41C4.14, W02B3.3, alh-9, 21ur-1645, tag-52, sls-2.9, R13A5.7, tent-5, C50B6.3, W03C9.t1, pab-1,
K02A4.4, ubxn-1, gen-1, F09E10.10, dnc-2, linc-2, atgp-1, ndua-8, dnj-9, C56G2.18, 21ur-11345, F07H5.5, mif-1, spgt-1, ppk-3, nduv-3, ZK973.8, spe-39, trm-1, mig-1, rbc-2, 21ur-4138, F17H10.t1, M57.t1, pdhk-2,
F26F12.15, daf-19, lpd-9, fbxb-85, gtbp-1, rpl-35A, pqn-27, pcf-11, cua-1, col-61, unc-32, T28C12.8, cox-5A, Y106G6D.5, F38H4.15, fkb-2, 21ur-14025, Y87G2A.1, W08E3.4, lmp-1, F15B9.14, B0348.10, Y75B8A.31, 21ur-8844, prmt-1,
ucr-2.2, R151.11, mdh-2, B0403.13, F14F11.3, C16C8.t1, C03A3.2, cap-2, rps-12, F55A11.10, Y65B4BR.10, rpn-1, F29C4.12, C34B4.2, F40F8.1, K11H3.10, trap-2, Y69A2AR.18, erm-1, 21ur-9650, ilys-4, ced-5, lin-13, T19C3.11, K01A12.t2,
W05B5.1, T04C9.11, swsn-3, twk-2, K01A2.5, C34C12.2, Y97E10AR.6, F26G1.1, mrps-16, linc-103, 21ur-886, E03H4.9, wapl-1, F54E7.10, F21D12.3, ntl-2.1, F31E8.14, ZK470.9, bag-1, F56C9.10, wdr-48, F41B4.1, unc-108, 21ur-3500, R03E9.7,
cpf-1, W02G9.7, 21ur-4816, syx-5, rga-8, F23H11.2, imph-1, dvc-1, amph-1, C09D8.9, usp-4, Y102A11A.16, F57B10.17, lin-28, 21ur-8796, T19E7.29, grld-1, mrpl-40, rde-2, mbl-1, hxk-2, Y105E8A.1, K11H3.3, Y41E3.459, F09A5.11,
glr-6, T28D6.t2, Y54E10BR.2, R03D7.13, H06I04.13, taap-1, nspc-17, C36F7.23, 21ur-9572, F18C5.t1, gsp-2, hsp-6, F55A11.13, usp-3, T02E9.5, wshc-2, sdc-1, 21ur-615, arp-1, 21ur-12013, T24H10.4, F55F1.2, uba-5, kel-3, F56C3.t1,
klc-1, pifk-1A, srpr-3, Y37E11AL.1, met-1, C04A2.12, F08D12.12, eef-1B.2, C27C12.4, csn-1, C46C2.8, F12F6.11, F10E7.5, spi-4, F45D3.14, 21ur-9366, F08G2.15, C04H4.2, metl-1, ntl-3, 21ur-168, pcmd-1, mpz-5, rbm-7, lmd-2,
C03A3.t1, cept-1, tba-2, rme-4, K04D7.17, T01B10.9, cpg-4, ruvb-1, rpb-8, 21ur-11110, nfx-1, C37A2.8, mir-87, Y37A1B.334, F25E5.16, C16C10.4, C17G10.14, C51E3.9, C36E6.2, eif-2Bgamma, mig-38, taf-5, F26A10.12, tts-1, spat-3,
F02D10.11, C36F7.15, his-68, mut-15, F58F12.6, Y41C4A.17, fars-1, DL2.1, C56C10.15, C16H3.3, LLC1.120, rfc-4, F09E5.3, hmgs-1, copz-1, C46F11.4, R01E6.18, nhr-142, mcd-1, C09E7.7, F29G9.10, F38A5.2, cox-6A, F15G9.t2, pmpl-1,
btbd-10, dyn-1, ZK994.t2, C52E4.8, T26G10.1, rpl-7, mir-1831, fcho-1, Y71H2AM.6, pqn-70, cbp-1, C25F6.t4, W05B2.8, W02F12.11, W04C9.4, lido-7, Y53G8AM.8, Y18D10A.4, epg-8, cept-2, C13C4.11, W05H12.1, haps-1, unc-47, K01A2.10,
tag-294, F55C10.8, ast-1, col-38, let-607, 21ur-1804, W09C5.12, Y71H9A.9, Y55B1AR.2, B0205.9, isw-1, pfd-6, F36H1.13, linc-73, enee-1, btf-1, T23F1.8, R10D12.13, R12C12.8, Y17G7B.18, T21E12.7, R53.9, mir-5595, hrpr-1, adm-2,
D2021.5, Y71H2AM.20, K05C4.2, C31H2.10, kup-1, twk-13, C54E4.10, Y51H4A.1, C47E8.4, C24H11.2, spe-17, W04C9.6, F13H8.13, clec-87, 21ur-15409, rpl-21, tmem-107, W05H9.3, ZK593.13, T01B4.t1, num-1, ndub-8, F58H7.1, fbxc-44, T26C11.10,
prp-19, rps-17, F31A3.6, F59C6.19, Y82E9BR.27, sna-2, R53.4, M106.6, C46C2.7, M01E11.9, hmg-6, F25G6.9, plk-1, 21ur-11022, aakg-5, F37C4.5, C08F8.13, Y5F2A.3, K02G10.14, lhpp-1, srpr-2.2, C09B9.80, 21ur-356, npp-14, C08D8.3,
21ur-11069, C09H10.14, cor-1, set-26, ttyh-1, T03E6.t1, mcm-4, Y51H7C.7, K02A4.9, F47G4.9, Y47H9C.8, K02H8.5, R13H4.2, dmd-6, hlh-30, C37A2.t1, C26E6.15, ZK673.11, F13H6.15, wbp-4, par-2, rig-6, twk-5, C40H5.13, Y75B12B.16,
C41C4.15, C04C11.8, T23H2.3, C06H2.9, 21ur-14484, T06F4.15, par-5, unc-24, F41D9.t3, B0250.15, F55F8.3, C01C4.4, alg-2, C03B1.16, C09H10.11, C14C10.8, Y67A10A.14, fbxb-72, C05B5.12, C26E6.13, znf-782, ppm-1.H, nipi-3, chd-7, bas-1,
ltd-1, atp-3, F36A2.9, F17C11.15, 21ur-9318, mctp-1, 21ur-8662, C33A12.4, tbc-6, his-62, Y119D3B.t1, T07F12.8, pdl-1, gbb-1, vha-16, his-6, F19B10.1, ccd-5, ztf-13, unc-1, ani-1, W04B5.3, ifet-1, H18N23.2, rps-21,
impt-1, unc-69, Y62F5A.12, 21ur-10111, ekl-4, C17H12.2, ndua-13, T24G10.2, ZK353.12, C02F4.11, hrpu-2, R04F11.5, K11D9.3, T19F4.7, 21ur-14590, vps-45, utx-1, nhl-3, dyf-3, spd-1, F42G4.10, 21ur-2298, rad-54.L2, F55H12.7, F13D11.13,
hst-6, 21ur-13480, atx-2, car-1, C34B7.1, noca-1, K02A4.11, C02B4.t2, C42D8.13, sdha-1, F46B6.15, C36B7.6, K02C4.8, W02H5.11, eor-2, C04A2.13, ent-6, T23F1.t2, R08D7.8, H35B03.2, W04D2.14, drh-2, sls-2.4, syg-1, ZK678.11,
C45G9.2, Y50D4C.9, col-72, 21ur-13979, 21ur-7264, W09B12.2, sec-16A.2, sms-2, inx-13, rpb-11, ZK470.2, Y76B12C.6, C07A9.14, spat-2, nol-56, iff-2, B0334.12, ZC477.15, F26A3.4, pcrg-1, ZK154.5, ptr-24, F10C2.12, 21ur-15445, C31E10.5,
set-16, C15C8.4, snt-4, F42C5.14, ppm-1.G, pold-1, W02B8.11, asd-1, vha-8, T11G6.2, F54D5.22, F26F12.3, 21ur-12918, mab-20, sym-3, 21ur-12090, R06C1.8, 21ur-14295, wdr-46, C04E7.t1, nhr-47, nhr-119, C09G1.6, B0524.6, T26E3.13,
unc-33, C49H3.15, C24H11.11, K11H12.12, K02A4.t1, eef-1G, T08B6.64, rgs-4, W09G10.t1, rps-3, mdl-1, hyls-1, rpl-23, let-7, F57G12.12, C05C9.6, wrb-1, dagl-2, aqp-7, 21ur-10547, F59E12.14, F47B3.9, W06A7.8, popl-1, perm-3,
abts-1, enpl-1, lmn-1, C18B2.7, F32D8.14, ost-1, pxn-1, C51E3.8, ZK795.3, R151.14, C24H12.4, bltp-3B, B0546.4, C01G10.7, sup-17, R07G3.16, 21ur-6396, tyr-3, T28D9.11, athp-1, imb-2, C14B9.10, K11H12.8, F33H2.3, F13A7.14,
ptp-3, rde-10, pqn-21, H36N01.4, kcc-2, 21ur-568, T28D6.11, dnbp-1, F58G1.11, eas-1, C15F1.14, mrps-17, pqn-71, K02A4.3, disl-2, 21ur-6736, T03F7.8, T07F10.3, Y92H12A.t1, 21ur-3987, 21ur-6877, dbt-1, spd-5, C29F7.t3, T22B2.9,
R07E4.3, rpl-18, T22B7.4, wrt-3, F46G11.11, 21ur-12641, Y119D3B.12, ify-1, stau-1, 21ur-8802, F20G2.7, Y43F8B.1, 21ur-1261, T27A3.12, rpl-26, stt-3, Y54E10A.11, mir-353, B0403.12, gpb-2, mec-3, Y49F6B.2, dpsm-1, C02C6.5, linc-33,
K08B12.9, hgap-2, C16H3.6, R05G9.4, ima-2, ile-2, unc-30, 21ur-6647, rars-1, T01G1.2, VW02B12L.t1, unc-49, nos-3, tres-1, F56F10.2, 21ur-9458, sin-3, nmtn-1, rpl-14, D1046.10, 21ur-9135, Y94H6A.3, usp-39, set-4, gem-1,
bath-40, rab-3, C16C8.t2, F54C9.14, B0523.6, clu-1, F17C8.10, T10B5.12, prk-1, C27H6.5, lin-54, slc-36.4, 21ur-12380, K05F1.6, vps-72, C18D11.3, gss-1, C54E10.6, 21ur-5652, T04C9.8, bmy-1, F48C1.12, T21B4.18, klp-18, glb-3,
W02B8.12, C56E6.11, 21ur-5629, sftb-1, rpl-36, F46E10.3, R10E12.8, pqn-41, tomm-20, algn-13, ndub-3, wac-1.1, K07H8.14, mir-4929, C29A12.12, ahsa-1, F49D11.t2, pqn-59, ZC412.3, smg-8, dhhc-1, W03G11.t1, Y67D2.2, rgs-1, 21ur-941,
C10F3.15, C31H2.6, R148.3, D1081.14, mif-4, lin-7, T20B3.14, Y32G9A.15, coa-3, stn-1, Y53C12B.1, F40F11.5, 21ur-12466, F10E9.3, sls-2.7, 21ur-14922, puf-9, F25H9.7, mrpl-55, clec-53, T27F2.6, ccr-4, nssp-20, linc-143, ZK721.6,
srpa-68, cmk-1, swsn-7, C27C12.1, R74.11, tsr-2, mrps-21, C17H12.10, C26E6.16, T10B5.13, rpl-13, unc-112, 21ur-12499, snr-2, srh-269, rpl-11.2, rsr-2, F58H1.21, klp-4, F59F5.9, F09E10.14, K10D2.5, C02B4.8, itsn-1, T14B4.8,
ymel-1, Y111B2A.12, F20D1.15, F09G2.2, snpn-1, F36A2.7, rps-23, pbrm-1, irx-1, F18C5.13, C28A5.10, C38C5.3, ncr-1, hmg-11, gad-1, 21ur-14776, W09D6.t1, linc-82, sphr-1, K07C10.t1, W01H2.11, Y55F3AR.2, slmp-1, mrpl-28, F22B5.12,
T28B11.14, C33B4.4, rgef-1, sco-1, E01B7.2, mir-59, frg-1, C06B3.7, B0393.12, K09E9.4, manf-1, nduc-2, lgc-31, linc-78, F56H11.10, scd-1, T19A6.1, C55A6.1, cle-1, F35D11.4, jmjd-4, 21ur-2546, Y17D7C.9, F17C11.4, sftd-3,
cebp-2, F32D8.5, F40H3.15, F40F11.3, epg-7, Y41C4A.23, cav-2, Y7A9D.66, C47D2.4, C04A11.t1, M01E5.t1, T23F11.10, C24G6.10, F53F8.5, F20D1.3, act-1, 21ur-14910, W03F9.1, hpo-9, R03D7.12, rad-51, Y67D8C.16, cnb-1, sup-5, H06I04.11,
pinn-1, 21ur-11978, K04F10.3, mir-55, Y57A10A.40, Y37E11AL.3, pals-22, 21ur-8181, alg-5, C34F11.16, R07E5.16, F08G5.17, W04B5.5, F07A11.15, T12D8.11, ZC443.4, allo-1, timm-23, F59C12.11, F46H5.2, F44B9.8, C24H11.13, tiar-2, mir-241, daf-1,
srd-4, 21ur-13033, vnut-1, snpc-3.4, K02F2.11, enu-3.1, C40H5.t1, dlc-1, tag-281, pry-1, ssb-1, 21ur-5406, sgt-1, F59C6.18, F09E5.9, H05G16.2, Y110A7A.24, C04D8.4, C01G8.10, nosr-1, DY3.11, akt-2, mtm-3, E01G6.11, chin-1,
ash-2, EGAP3.1, rpl-6, rpy-1, C16A11.2, T01B4.7, ZK353.10, flh-2, ints-2, hsp-1, K09F6.14, 21ur-9821, W02G9.t2, C14A11.5, 21ur-14926, Y41G9A.15, T04C12.22, Y46G5A.18, C13F10.7, F54E4.5, rps-6, W06H8.11, sqd-1, 21ur-15640, ubr-4,
vha-12, F40F9.14, Y50D4C.10, 21ur-3655, 21ur-10890, T24D5.9, F20D1.13, F22B3.18, ZK829.13, Y51A2D.28, T28D9.13, 21ur-6358, F43G6.8, rpt-1, arf-1, col-8, F29G9.15, F44E2.9, dli-1, linc-118, unc-94, ctsa-1.1, spig-18, ppcd-1, 21ur-138,
T04C10.8, mog-4, 21ur-14633, Y57G11C.5, K08A8.8, C10G11.17, smgl-2, F09C3.8, Y54G11A.2, F56D1.11, col-68, set-21, jmjd-1.2, F44E7.17, snt-3, Y53F4B.45, ZK643.9, K07C10.5, F08B6.7, npp-20, rps-11, sod-2, cct-8, T26A8.6, F30F8.10,
rpl-23A.2, R53.11, 21ur-10375, Y116F11A.t1, Y53F4B.9, Y73F8A.37, 21ur-10927, Y111B2A.25, tag-196, F41D9.t1, ZK682.9, ric-7, K04G7.1, K11H12.t1, toca-1, aagr-3, H09I01.4, lin-38, F26F4.14, T02E9.19, 21ur-2478, egl-21, C05G6.t1, unc-18, 21ur-2239,
Y67H2A.2, F17C8.3, F29D10.6, umps-1, F43C11.14, Y75B12B.12, R144.16, W01A11.11, 21ur-15532, Y17D7B.10, 21ur-13301, rsp-8, ZK994.t1, rps-15A, Y75B12B.11, F07A11.9, rde-3, rbg-2, T10E9.2, C02B10.72, paqr-1, F56H11.9, snr-4, ift-43, sftb-6,
C02C6.7, ser-2, 21ur-10797, unc-25, rbm-5, 21ur-4254, F46G11.t1, F56E3.16, rsp-6, rsr-1, sls-2.1, ndab-2, mis-12, C40C9.3, rplp-0, 21ur-844, Y24D9A.10, rpl-22, F18H3.1, arl-8, F42E11.6, cat-1, mgrn-1, Y59A8B.37, K10B3.5,
W05H9.4, dre-1, gpx-5, C03A3.1, F53B1.9, Y65B4BL.11, Y45G5AM.11, B0350.69, pes-9, F46C8.17, F48E8.8, ubql-1, sue-1, B0365.10, 21ur-12294, ubl-5, C39F7.8, T04A8.18, ent-2, Y53F4B.54, apm-3, sto-4, Y18D10A.3, ZK1321.4, dnj-28,
W03C9.5, mab-10, T27F7.10, C36B1.16, C34E10.10, cogc-4, dnj-10, mrpr-1, H03A11.8, malt-1, azin-1, cpz-1, scc-1, smg-2, act-3, mboa-7, cct-6, lin-2, F01E11.12, ndus-8, T03F7.11, T01G1.6, cgef-1, T27E4.12, sel-5,
phf-14, ttc-7, K02F2.5, nduf-7, cyn-5, hars-1, rpn-7, F40A3.6, ucr-2.1, F38E9.8, C02B4.3, ran-5, C49F8.1, C26F1.13, F44E2.8, lin-9, dnj-11, ctf-4, larp-1, madd-2, kbp-1, C07H6.9, cri-1, xpo-3, micu-3,
Y111B2A.34, K02F2.8, R06C1.10, bre-4, taf-11.1, bud-31, 21ur-9182, 21ur-13665, cat-2, F10D7.5, tag-123, eel-1, uggt-1, 21ur-8258, C39F7.5, F55F1.6, zipt-11, ubxn-2, Y58A7A.5, eat-17, R07E4.7, rps-14, pisy-1, T11F1.10, madf-8,
C39F7.7, fust-1, C29F7.2, C27D6.14, kin-4, unc-85, VF15C11L.1, mics-1, C16C8.18, 21ur-11780, fbxb-58, sac-2, 21ur-12945, rps-29, C33A11.2, srpr-1.2, Y59C2A.3, rab-11.1, C50D2.11, T08G11.8, prpf-4, F22F1.9, xpo-1, nhr-190, hot-6,
nol-58, gclm-1, rpl-9, sdc-2, Y34D9A.8, attf-2, C18B12.4, F35G2.3, B0350.t1, dhhc-14, 21ur-13185, sluh-7, taf-12, uncp-18, F59B10.7, zip-2, F22F1.6, Y37E11AM.2, F37A8.5, eif-3.C, B0273.1, 21ur-14951, hel-1, his-24, unc-59,
T28A11.16, H06I04.8, K02B9.6, F54D10.5, rbm-12, H01A20.3, ikb-1, F57A10.2, sop-3, klp-11, F22F1.3, F30A10.3, F56B3.11, cyp-13A2, 21ur-10352, cct-1, rnp-6, 21ur-9060, 21ur-14492, C05H8.3, C24H11.t1, Y50D4A.4, C16B8.13, C47G2.4, cas-1,
Y75B8A.23, sqv-6, R04F11.27, bet-2, Y92H12A.8, Y102A11A.14, gei-8, lbp-9, fib-1, F08G12.3, egl-4, xbx-6, C41G11.15, F11D5.11, F58F9.1, Y49F6B.8, C08B11.13, gcn-1, F12F6.14, twk-48, Y34B4A.15, uaf-2, rab-18, F41C6.13, T01C8.9,
F28F8.t2, egg-5, pqn-87, rbr-2, M02F4.t1, F27C1.4, plpp-1.2, F54C9.12, F18G5.6, kel-1, F15G9.t1, arf-5, spds-1, egl-27, unc-37, F31F7.6, ZK867.14, mdt-19, C41C4.9, romo-1, Y39A1A.28, unc-8, prp-8, mtch-1, paa-1,
F47F6.13, zyg-8, zwl-1, ints-8, tns-1, cdka-1, B0350.73, lgg-2, zzz-1, VW02B12L.2, vps-32.1, F12A10.8, hpo-29, calm-1, nrsn-1, ima-3, pig-1, rpl-35, R10E12.5, rpr-1, ssup-72, K01A11.8, 21ur-12973, cdc-6, tub-2,
dscc-1, F29C4.t1, 21ur-15388, T28D6.t1, Y73E7A.1, usp-14, mir-8186.2, 21ur-12279, rack-1, M57.3, H08J11.13, rsp-5, 21ur-6500, ran-4, sec-61.B, tbc-1, rpl-28, K11E4.9, pfn-1, vha-13, lrch-1, dld-1, D1046.11, 21ur-7252, WBGene00010429,
F21C3.t1, C24A11.13, sdz-1, elof-1, zig-1, F40F4.10, F57G12.14, F54E4.13, zfp-3, ZK546.18, F52H2.14, plp-2, K12F2.4, mom-1, 21ur-6379, T24H7.6, K10H10.11, rnf-121, Y51H7BR.4, pdi-2, rps-10, nhr-3, crn-1, sec-22, R12H7.6,
daf-16, ttc-4, R90.8, C05D9.3, K02H8.4, Y22F5A.11, H14E04.2, C26D10.4, lin-10, pde-12, dnj-23, Y38E10A.t1, R10E4.1, T21C12.11, K02C4.7, F14B4.t1, hrpf-1, F52E10.8, mdf-2, F33C8.9, his-60, 21ur-6942, T27A1.1, 21ur-8870, WBGene00017953,
adh-1, Y54G2A.26, Y37E11AL.15, gsy-1, txt-19, 21ur-13578, pccb-1, lmd-3, C31E10.6, D1007.22, rpl-19, pabp-2, natc-1, set-6, T21B4.t1, 21ur-12119, ints-1, F02D10.14, C53C11.7, sng-1, nuaf-6, ppk-1, npp-7, ndx-6, ZK675.7,
lntl-1, F59A6.11, ugt-18, F38E11.14, anr-43, srr-10, gar-3, H03A11.2, K07C10.2, egli-1, T04C9.12, aip-1, Y43E12A.6, cpn-3, T04C9.2, F44A2.13, snx-1, VM106R.1, C52E4.14, Y71G12B.35, C15F1.15, C47D2.5, epi-1, Y38F2AL.10, cpf-2,
dpy-23, C02C6.11, rps-25, ZK822.t1, F38E11.9

Factor: lin-39 (Homeobox protein lin-39)
